Organism: Homo sapiens
Source: GenCC gene-disease validity submissions

Genes (1):
- NALCN (sodium leak channel, non-selective): strong (autosomal recessive, PanelApp Australia) PMID:23749988 PMID:24075186

Disease: hypotonia, infantile, with psychomotor retardation and characteristic facies
Identifier: MONDO:0014176
